Organism: Homo sapiens
Source: Harmonizome dataset ENCODE Transcription Factor Binding Site Profiles (part 1 of 2)
Set type: transcription factor binding site profile
Association: gene-transcription factor binding site profile associations by binding of transcription factor near transcription start site of gene in cell line
Measurement: transcription factor DNA-binding by ChIP-seq

Genes (5329):
NECAB2, SNAPC4, NKIRAS1, CDC42BPG, SCN3A, PLCB2, EGR2, PARP1, MAPK13, SULF2, LPP, AFDN, SNORD24, BANK1, HASPIN, PDE3A, TANGO6, LINC01011, TEKT4, BYSL, ACP2, WRAP73, MAP3K13, TMEM266, BIRC3,
GOLT1A, CXorf58, CCDC71L, MGAT4A, TMCC2, BCLAF1, CPSF7, RTN4, ATP5ME, MIR4658, CFAP69, ESS2, SF3A3, POPDC1, IGFBP3, PIGH, BBIP1, SMPDL3B, CEACAM5, ZNF280B, TMEM208, STRADB, TRIB2, TRIOBP, CHEK1,
CDH15, SLC2A13, CPNE5, ITPK1, GLTPD2, AKAP1, ADAP2, CERK, LNX2, EDAR, SMIM12, IQCE, ZMYND10, FHOD1, ABHD17C, ATP6V1A, SFRP4, PERM1, FAM3C, PPP1R3E, MIR3155A, MAP2K7, C1orf50, TLR5, SYNRG,
PLCD3, DLK2, PLOD2, SEC62, ALDH9A1, CASP2, COL5A2, CCDC150, ENC1, SLC25A19, LOXL1, MIR3130-2, HACE1, USP22, CCL16, METTL17, FLRT3, NQO2, RPN2, UGT2B17, ADM5, NIPAL3, CRY1, ZSCAN25, ITPRID2,
CFLAR-AS1, SUMF2, SOS1, PDZD7, BCAP29, C12orf57, LRRC3C, DNAAF2, MIR4683, DDX10, LOC100630918, LINC00160, NCAM2, CDC25B, ZNF765, TMCO4, COMTD1, MYO5B, IFFO1, RPL13, C15orf40, MAST1, LOC645513, ZKSCAN2, COL1A1,
PSG9, TONSL, UBE4B, COL6A4P1, CCDC93, FYTTD1, HLCS, POLH, RPL27, FAF2, ZC3H13, ISCU, SNORD36C, NUB1, ACTR1B, QRFP, COQ6, ANKRD50, DAPK3, DUSP18, OXTR, UTP23, LOC81691, RAB12, TMEM255A,
CBLL1, PNOC, STARD10, AP1B1P1, KCTD20, STING1, KAT7, XRCC5, POPDC1-AS1, CREB3L2, MED23, RAB23, RETREG2, PARP14, TLR9, MGRN1, NRN1L, ECEL1P2, RADIL, DCAF5, KATNBL1, SETDB2, MARK3, SERPINE1, NHS,
VIPAS39, PRKCD, SPP1, KIF3A, CXXC1, ENTPD7, CA1, MPZL1, PRMT1, BIVM, RAB1A, GOT2, ANO6, NAA38, VPS37D, ADAMTS14, SYNGAP1, TYRO3, SLIRP-OT1, ZNF559-ZNF177, PPP6C, ACTR1A, GDAP1L1, SNW1, BRF2,
AGBL5, SFTPA1, NPC2, RHOF, BRD7, SCAND1, LPP-AS2, MECOM, CCR5, ANKRD52, CCDC110, PPARD, ZNF833P, SATL1, MTNR1A, MYSM1, DAPK2, B3GNT7, PAIP1, OPN5, GRB2, SNAR-G1, NECTIN1, TBC1D10B, FSTL4,
H1-10, RUSC2, PLAGL2, KIZ, STXBP2, NXT1, CCDC73, SYNPO2, AGAP3, C11orf24, TMEM141, SPMIP4, LAMA5, SMG7-AS1, IFT172, MAIP1, FLJ44511, KCNK5, ZCCHC9, TMED1, ACTL9, SMARCC2, H4C16, CALHM5, KAT2B,
SIRT3, TMEM31, RPL10, MIR4743, MIR3925, TMEM272, RYR3, STOML1, CALB2, ANKRD22, OSTF1, CLEC12B, FUCA1, COL14A1, MMACHC, ADRA2C, MIR3613, PTPN18, RAC3, PRKY, GPR62, FOXK1, KRT8P41, BRAF, PHLPP1,
SPEN-AS1, ATN1, ZNF706, TNFSF12-TNFSF13, GJC3, DLEU1, OPTN, MIR31HG, KCNG3, SRSF9, ZFP14, DUSP28, MIR33B, SMPD4, MCIDAS, TEC, DHRS4-AS1, PRNT, SLC26A2, RPL12, KIFAP3, ATP6V0B, SPEN, CBLC, MACC1,
PPP3R2, CARHSP1, COX15, CD80, WARS2, ASAP2, KPNA6, FYN, NPR2, NPR1, TRADD, LAMTOR2, WIPF2, APBA1, VSX1, HOXA5, MORF4L2, WFDC6, TNFRSF13C, PAGE4, DFFB, TMEM167B, IWS1, VTA1, TMEM260,
CCN2, PRUNE1, MRPL39, NELFA, HEBP1, CCDC6, CREBZF, MIR4709, RRAGB, GLCE, SCARA5, CACNB3, TCP11L2, GAL3ST3, HAPLN2, CDC37L1, GSDMB, SUSD6, COX14, DYNLL1, CITED2, ALOX12P2, RPL3L, STK10, DPYSL5,
DLL4, TSFM, SNORD50A, PIH1D1, PRSS27, NDUFAB1, TUBB2A, GPR35, PROKR1, MIR1908, ALG9, SNX18, RIMS3, CCNL1, DNPEP, LRRC10B, RPIA, MRM1, IL20RA, AGA, C20orf141, PRSS30P, MIR9-2HG, INSRR, MECR,
HCN2, ATOSB, SYT8, CENPO, RASSF8, CCNP, SLC16A9, PCDHGA2, EXTL3, PUS7L, LOC93622, OCSTAMP, TSC2, RCVRN, METTL25, UBR7, DHX34, ATXN7L3B, CNTNAP1, MRGPRX4, TSC22D2, PLK3, SSMEM1, BLTP2, MLLT10P1,
CPZ, UCK1, TPGS1, H3P6, TMEM63A, CELSR1, ZNF788P, SCAF8, NMRK1, ATG3, SYK, IFIH1, MLF2, PRPF6, FAM53B, SNRNP35, PRMT5, TOMM40L, ANGPTL4, NDUFAF4, DUSP4, BACE1, TMEM201, GATAD2A, LANCL2,
IRAK2, MIR3074, ATXN7L3, TNFRSF14, TSPAN16, MBTPS1, UBTF, BECN1, ADPRS, MRPL11, NOC3L, DGCR6, FAM215A, CATSPERQ, DCXR, ANKRD20A4P, ATCAY, PCNP, SLC22A23, MAPKBP1, LMOD1, RBM48, SYCE3, SERPINE2, LOC93432,
SAA3P, NDUFB7, ACSS2, GOLIM4, CCDC149, TSPYL6, MARCKSL1, EME2, RBM39, DGCR5, CHRNA7, SBK2, GRIK4, WDR38, PIK3AP1, ERBIN, PCDHB5, SLC67A1-AS, DDX5, TK1, GUCY2EP, PSMD3, TUBGCP4, CCDC144A, LOC100287042,
WDR41, PTGER1, PIK3CD, ADAMTS9, NPDC1, CFLAR, ROBO4, PIGW, SLIT3, HACD1, ASTL, TNFRSF6B, EEF2, UNC5B, BCAS4, TCP11, ATP1B3, DEF8, NUS1, NADK2, EXOSC3, PRDM1, DNER, SYS1-DBNDD2, MRPS18C,
SNAR-E, IL17RB, TIPRL, FPGS, TCERG1, SMCR5, PAX2, TDRKH, SMIM8, MIR4443, AAAS, CSNK2A2, ZBTB11, APOL5, CD274, SF3B2, MIR663B, GLMN, FCHSD2, KNL1, COP1, FAM41C, REEP5, VPS41, LCTL,
RASSF6, UNK, MSH3, RSL24D1, TNS2, PDLIM1, COQ10A, OLFML2A, PGM2L1, MBD3, NCK1, ATM, FBXO11, TSC22D3, ATP6V1D, MTMR4, KCNK6, TRIM8, INAVA, DPH7, PRND, VEGFA, PCDHGA4, SUGCT, ITGA3,
BTD, MRPL54, EEF1AKMT2, BRAT1, FXR2, DUSP13B, SOAT1, CENPL, CELF5, MEX3B, SNORD69, PLGRKT, PPBPP2, PCDHA5, MIR4540, SPART-AS1, LOC148413, VPS25, CTXN1, LOC100505795, SLC6A8, HSD3B7, CPLANE2, ARHGEF40, TRAPPC6A,
CCL8, TTYH1, CAMTA2, ERMN, ACAT1, YJU2, RAB14, SNAI2, C1QTNF1, RNF24, MYCN, SLC27A5, MRPS33, LHX2, MIR942, FAM222A, PSMB4, FSBP, NR2C1, CAB39L, ZNF449, LOC284632, SERF2, LOC100507194, LINC00229,
KCNH4, SLC9D1, ARHGEF17, GJA10, AFF1, HGSNAT, ZNF343, BRWD3, ZNF280C, CCZ1, MORC4, MTFP1, AGO2, MCF2L-AS1, TOM1L1, GADD45G, KCNK7, MYEOV, SHISAL1, KRT20, LOC100192426, ZSWIM6, SEBOX, BTBD7, TTC21B,
PTPN11, NUSAP1, BAK1, P3H1, STEAP2, DOC2GP, WRNIP1, CEBPA, CHST7, ARPC3, NIPAL1, DMC1, UCHL3, FAM221A, CIMIP2C, GRB14, LRRC59, ERLIN2, SART3, B4GALT7, RHOT1, DAB2, DEDD, PCNA, ABR,
AHCY, MAF, NKAIN3, GAB4, ARF5, FRA10AC1, PPP1R26, ATP7A, SLC25A51, P2RY11, TNIK, CBX4, NOP53, ART4, KLHDC8B, APOA2, SDC1, AP1AR, EFHD1, KLHL9, EPB41L5, RPL36A-HNRNPH2, EID2B, METTL5, LEO1,
POC1B, TBC1D4, POLR1D, GNPDA1, FOXA1, EGR3, MXI1, CIART, MORC2-AS1, KIF20B, COPS8, TMEM219, ANKRD39, ABHD5, ARPC5, C11orf16, KCNE1, MGAT5B, LPXN, DPP8, NRXN2, MAT2B, PDGFRL, THEM4, COXFA4L3,
MC3R, PHAX, RCCD1, RBM22, LRRC71, FLNB, ZNF700, CNNM3, OR3A4P, LOC283194, ZNF134, RPL24, LYSMD3, CSDE1, TAMM41, SLFNL1, GBA1, TPR, MIF, LOC100505622, MIR3197, HNRNPLL, MEST, PCDHGA1, PDLIM7,
SFXN2, LRP1, RASAL2, TDP2, IFNB1, ZNF440, PKN1, PABIR1, CDRT15P3, PFKL, SNHG7, POLR2J, CENPS, GJB3, PCDH8, MELTF-AS1, GGA1, GAS2L1, NDUFA6, PPA1, SDHAP3, C4orf46, ANKRD46, LETM2, ABCD4,
VPS35, MIR3529, GSPT1, TTLL12, C16orf86, PSG5, MIR4253, KDM3B, EFNB2, RPL29, RAB43, ACTB, DISP3, AJUBA, KDF1, YWHAG, N4BP2L2, HSD17B7, VCF2, CPT1C, NSA2, SARAF, BCR, PROB1, LOC100128239,
NDUFB3, TMEM267, TNK1, CHMP4A, ZBTB21, RPL26L1, MTHFD1L, GALNT13, FERMT2, PRDM16, LRRFIP2, INSR, JUND, LSM14A, IZUMO4, CNIH1, MRPS5, YWHAB, CXCL12, NBR1, CCDC9B, PRICKLE1, ENDOG, NBPF10, TRABD2A,
TNFRSF11A, TDRD12, SCN2A, CMKLR1, KISS1R, ZCCHC4, PRRC2C, SIRT4, SNORD54, MIR4687, GTF2F1, NXN, SLC14A1, RPL36AL, SOCS3, H4C4, WIPF3, IRAG1-AS1, TNS4, MLLT11, GCH1, PPIH, LONP1, COMMD6, TAS2R38,
PPFIBP1, CYB561D1, CSTF3, MTRNR2L1, SYNJ2, SNORD111B, CSF3, RPL38, PSTPIP2, NMU, C3orf18, CA13, LOC100131655, LPIN3, SYNM, PCDHGA3, CDC20B, PPP1CB, EPPIN, RTL8A, HYOU1, MIR4521, KIAA1671, POLR2I, HNRNPF,
BCO2, ABCA3, RNF144A, MST1P2, SPTB, TRAF6, AMDHD1, TRAPPC2L, GCG, HMGB3P1, FMOD, LOC100130093, D2HGDH, MYOZ2, MIR4672, MIDEAS, ANKRD11, PSENEN, WFDC9, SPNS1, TAF15, WDR74, ATMIN, APOBEC1, EXOG,
NPHS1, PINK1, PRSS48, TPH2, CCS, MIR141, BNIP1, MDM2, ANGEL1, FNDC1, POLR3G, TMEM209, KLHDC9, HMCN1, CD300LG, MIR365A, MGAT2, CCBE1, H2AC25, KCTD11, ZNF114, SPRR1B, FAM234A, PPP2CB, MIR145,
SLC31A2, MED20, GATB, PFKFB4, RABEP2, ALKBH2, ZNF555, DHFR, LINC01600, SP9, CTHRC1, RPRML, RPL13A, SNORD116-3, KIF22, RRP1, LRRC49, ERCC4, TMEM242, SRSF8, MIR3663, PLCB1, B3GALT4, EDN2, MTFR1,
TRIM29, SRM, SAMD1, DAB1, ATL1, FAM111A, F2RL1, MARCHF7, ERMP1, MIR770, MIR4647, BCAM, DAZAP1, TIGD5, ANKRD53, EFCAB10, FAM201A, MIR4273, MIR1322, FMNL3, TAF5, GCLC, UBQLN4, KIF14, CHCHD10,
CYP20A1, TEX55, XPR1, HNRNPK, TBX10, NUP85, BAZ2A, LOC730101, MUC1, GAB1, ODAD1, FUBP1, LOC63930, LOC100268168, SCARNA16, LACTB2, TGOLN2, DCTD, TPMT, ZBTB34, NTRK2, PRKAR1A, LOC153684, BBS5, RILPL1,
DPH1, RGS6, VASP, CNKSR1, MAGEL2, KHDC1, UBE2Q1, NR6A1, PCOLCE2, C1orf54, BIRC2, GALNT10, PTGR1, MIR4782, ACSF2, DCUN1D4, HEBP2, MGC16275, ARL2, CLU, PCDHB9, AQR, LINC00240, ACBD7, RMRP,
ALKBH5, CDKN1C, TTLL1, RBM8A, BARX2, SLC37A3, TMEM132A, UBE2G2, APOE, BBS10, ZCCHC8, TMEM52, ZFP36L1, COQ5, TPTE2P6, PRDX5, NPPB, PKP4, FAM76A, ISY1-RAB43, SH3PXD2B, ZBTB48, MMP16, MAP3K4, MVP,
POGLUT2, SEC24B, AMPD3, SGPL1, MYORG, NMNAT1, HIC1, EIPR1, DENND2C, KCNT1, NECAP2, SORCS2, LINC02210, LINC00460, PTBP3, KAZALD1, LAMC1, CYP46A1, BMP4, RGS9, PIK3IP1, ARHGAP22, OXLD1, CRLF3, MIR661,
TMCO6, DRD3, TGFA, LOC727896, CHD9, FHIP2A, B3GALT6, ZNF274, NSMCE1, LTB4R2, P4HA1, SLC2A8, NIP7, SOCS2, MRAS, RRM2, SCGB2A1, SLC34A1, ALDH1A2, CCR1, SNORD91A, CST9, C3orf52, PSMD14, ZBBX,
AIPL1, ZMIZ1, SRSF4, P3H4, DDHD1, BASP1-AS1, CREB3L4, TTLL4, RICTOR, ARHGAP11A, DNMBP, MIR4439, VIRMA, DESI2, NPR3, PUF60, PTK6, UST, CCDC97, PCSK7, FGF18, BRI3BP, PDS5B, ATP5MK, ABHD15,
CIZ1, SFMBT1, CABLES2, RNU5E-1, SH3GLB2, MYG1, TSC22D4, GDF1, ZNRD2, MED29, HMGCR, UNC79, PCYT2, CRKL, TRIR, OR4K2, NOG, NECTIN2, LINC01465, MIR4745, PDCD11, ANAPC10, CDK5RAP1, PYM1, TBC1D2B,
DRC2, SPIN1, FAM50B, NPRL2, MRGPRF, ZHX1-C8orf76, CALB1, PHLDB1, TOX4, HELZ2, HIBCH, ICAM1, PSG10P, RPS26, DOK2, BCAP31, GATA3, ITPRIPL2, RGMB, S100A6, MYO1F, C20orf96, RNF216P1, PKP2, TSPAN6,
PIN1, RASGEF1C, KCTD6, ZNF746, CTNND1, CMIP, ZNF398, MSRB3, UNC13A, KPTN, RHOQ, SCARNA2, MMP10, IGSF11, NUBP2, ACLY, MYL6, ANKK1, INAFM1, U2AF2, KAT5, BAD, DUSP5, PLEKHA7, HES6,
SLC9C1, CCDC83, CIB2, QPCT, PABPC1, GMPS, NR1H3, CCDC80, SLC25A48, SPAST, MIR4262, MC5R, MIR138-1, NXPH3, REV1, HDAC7, HBQ1, BCL6B, MFGE8, TNNT3, FAM107A, NPC1L1, OR4N5, CEP85, RNF14,
NEURL3, CXCL1, PEX26, QDPR, ATP6V1F, METRN, PNISR, UQCRH, ADAMTS17, WDR70, CRELD1, NCOR1, CDK8, XRCC6, SPTLC2, FAM171A1, ZDHHC13, DUSP11, GSTZ1, AKR1B1, MAFA, TYSND1, CA14, RPS20, CBFB,
FAM220A, MEGF8, ANKLE1, SPECC1, FAM90A1, ZNF627, CCP110, CCDC39, SMIM13, SLC5A10, SPOCD1, MPV17L2, FGF8, L3MBTL1, CCDC163, RGS10, CA11, DNASE1L3, LOC284648, ACSM1, MRPL10, C21orf58, STK32B, FANK1, RPL36A,
YPEL2, ARHGEF39, GPR3, FAM66B, PSG1, LHPP, RRAD, TP53BP1, MATN4, TMEM184A, WNT11, NFE2L3, GGTA1P, FAM32A, SLC5A5, TWF1, RAB3IP, TUBA4A, HSPA4L, RP9, SRXN1, RORC, PPM1H, CHST12, CPVL,
POU5F2, MIR1260B, NPNT, PSMD11, EIF4EBP3, NPAS2, PARP6, FLOT2, PDE11A, STUB1, PRKCE, KIF20A, IRAK4, SRBD1, TOR1AIP1, CCDC38, ESRP1, DIPK1A, SIK2, ARRDC3, LPAR2, ROM1, PEAR1, TOMM6, LENG9,
LCAT, TMEM80, HGFAC, EXOSC6, SOD2, H2BC21, ATAD2B, YJEFN3, LOC440600, ELMOD2, AARS2, CRH, FSCB, CFAP68, PHC1, PCDHB11, HAUS6, TMPRSS9, MIR484, PRDM8, UQCRC1, MS4A8, EPHB1, CCNK, NBN,
ADRA1B, ALKBH1, GPR37L1, CISD3, C6orf141, FXYD3, EXT2, MYH10, HECTD1, CDC42EP1, ZBTB45, RFFL, FAT4, COCH, PCP4, MREG, ESYT1, TMBIM4, NFKB1, TINCR, CCRL2, GPSM2, LCN8, GYG1, ZBTB7B,
CTSO, C3orf49, KRABD5, GLI1, HAPLN1, MAN1C1, ZBTB47, CFL1P1, SAAL1, SLC14A2, HMOX2, COL20A1, GHRLOS, CENPA, SLC25A24, CYTH3, RREB1, NPAT, PRSS50, LPAR3, ZNF692, LOC100128531, MAT1A, ARHGEF1, PTPN6,
SEMA3C, BTC, SLC4A2, BTBD17, NFKBIA, PCDHB13, FOXA2, LRIG2, RAB5B, LOC100130987, PHLDA1, IGSF22, CASP6, PHOSPHO2, MEF2D, MIR1224, MAGEB2, FZD4, ZNF815P, ADRB2, USH1G, CLDN7, RNF135, ARHGAP27, FITM2,
FANCI, TFG, LOX, IFFO2, GPR39, JMJD6, GLB1L2, FNDC3B, ZNF580, MRPL51, MIR17HG, PAK6-AS1, C1orf115, MTMR3, FUT8, GH2, SPATA17, ULK2, NGDN, PEX5, XKR9, NDST3, TMEM170A, PXN, ZNF219,
ZNF425, DBIL5P, SLC61A1, LRRN3, NCOA3, STX10, SNORA7A, CTDSPL2, EPRS1, ST3GAL5, MIR4513, CDKN2D, SOST, EPHA4, MOV10, H3-3B, MELTF, DEFB135, MIR708, PEBP4, ATG101, DALRD3, EIF5B, NUP205, KCNK15,
SYT17, MIR143, NFKBIL1, MYRF, CTNNA1, SLC36A1, SLC29A3, SAMD5, AP5M1, MIR191, SLC22A8, GINM1, CEP70, SUGT1P3, SLC25A5, TUBGCP2, MIR3614, LENG1, AFMID, GOLGA1, CAMK1D, NPTX1, BICDL1, RGS3, PITPNM1,
SPOCK1, STN1, TXNDC16, ECHDC2, RARS1, ESPL1, AXIN1, DNMT3A, CBR4, KCNA7, AMIGO3, RAD54L, BICD2, PTPN14, B4GALT6, GBA1LP, CRACDL, ALG5, MIR4669, IFNL3, BPI, FBXL9P, TMCO1, PDGFRA, H4C2,
FIBP, DNAH7, ZSWIM4, ALG13, TESK1, ZNF354A, MAPT, NPY1R, LSMEM1, ATAD2, DLX2, ESRRA, ABCA17P, USP43, LOC100506746, ATP5F1E, CDC26, UCKL1, LRRTM3, MAD2L1, HSD17B6, ATG13, SNORA17B, AKAP8L, SPRING1,
ELAVL3, GFM2, GLP2R, ZFTRAF1, ENTREP2, CAPRIN2, MIR1226, ZC3H12C, SPAG4, PLA2G7, SEC14L1, CERS1, WDR82, PHF7, OTUD3, RSBN1, CSH2, JAG2, VWA5B2, INTS7, TREX1, CASTOR3P, RBM46, GPR160, SNRPD1,
DOCK8-AS1, LOC100507577, ADAMTS9-AS2, USP21, DYNC2H1, MAP3K20, PABPC4, CNOT11, JPH1, SEMA3G, CEP55, ITGA9, C12orf56, HES3, TMEM60, MIR4787, CADPS, CDKL4, KIF9, APP, CIAO3, MXD3, SECISBP2L, MPLKIP, ADNP,
TNFAIP8, CEBPE, FAM124A, MIR22, MAP4K5, ATXN1, C9orf163, MYL9, TCN1, DEPP1, LOC653486, SCN3B, PARL, CEP135, LOC730668, ZC3H12D, LCA5L, LOH12CR2, GJC1, RBM3, BMF, PYGO2, SFR1, FAM199X, TNR,
CD83, AP4B1, ADRA2B, KRTAP10-4, MPZL2, ZFYVE16, UTP25, NALF2, SYMPK, BCL2L1, PARVA, ZFP36L2, GDF5, IDS, PRADC1, TEKT2, PAX9, DTL, SMOC1, IL36R, UNC13D, PTPRA, PCDHB17P, ABCB10, TMEM158,
MANF, TSPOAP1, AANAT, SLC30A9, AMFR, AHSA1, RBBP5, TMBIM1, GINS4, KLHL30, RNU11, GAD1, KDELR1, VCP, CCDC142, ACIN1, RUFY2, FBXO16, RDH10, OCIAD2, SORD, YDJC, OAF, FAM171A2, PCDHA10,
HPD, STAG3L4, UTP6, TRIB1, TRAPPC3, NFU1, MIR601, BCAR3, ZBTB39, SP1, TMEM230, TRA2A, CHCHD6, OLFML2B, SARS2, MAP4K2, PRR14L, TRPC4AP, PNPLA3, MIR17, EOLA2, POLR1F, EEIG2, LOC648691, MIR589,
MIR7-2, WDR89, NME2, MAFG, TCAM1P, FKBP3, DMTN, VPS18, SKIL, BEND3, MOB1B, H2BC26, CACNA1C, PTMA, DRC12, ERBB3, LOC284009, SMTN, GYS1, MST1, AAA1, SFT2D3, F5, ERMARD, LOC100506368,
SLC12A5, AADAT, PTPRZ1, ZNF593, SEMA5B, GAB2, CCDC85A, PRAME, CDK13, ZFPM1, WNT7A, MIR4779, CIMIP5, BAG1, ZNF843, TCN2, MTHFS, MTDH, MIR92B, FBXL19-AS1, PPP4R2, ACADVL, KRTAP7-1, GSTA4, ALK,
CCNB2, UPK2, BTF3, MIR3198-2, TPD52L2, POLR2J4, LINC02389, TECTA, RRBP1, THAP10, JADE2, BCL11B, CBX2, WDR25, TCF7L1, GAPVD1, STRA13, NPHP3-ACAD11, ATP6V0CP3, CXCL2, FRMD3, MUS81, MIR4664, MIDN, CCNF,
TNFRSF21, C1S, CARNMT1, SDK1, YTHDF2, WDR73, MARCHF2, MIR200C, ACSBG2, SLC43A2, STK17A, SNORD60, SMNDC1, SNORD124, PLEKHA3, LPCAT4, HUNK, CNOT10, EFNB1, ARL5C, MIR3618, VTI1B, EXOSC8, FKBP10, ATAD1,
KCND2, HACL1, ZNF469, MTSS1, NCAPD2, CENPH, SLC25A45, GPR173, MIOX, RANBP2, HOXB2, TTC19, LMTK2, EPAS1, CDK17, SVIL, ZNRF1, LOC145783, TLE1, TMEM106C, TRIM52, CSNK1A1, LMBR1L, ADAM15, IRX4,
RTN4R, UBC, AFG3L2, MIR130A, AKR1B15, APOL2, NAE1, RIPOR3, ADCY5, RNF123, LYST, KLF16, MIR3124, B3GALNT2, SSX2IP, EIF4E2, UQCC2, ATP8B3, TK2, LONRF3, CFAP184, SSBP4, CNEP1R1, SSH2, ZBTB33,
EPHX4, USPL1, DUSP10, SGF29, PPIA, FLJ33534, FBXO17, SETD3, EPHB2, GDF15, IAH1, SH3GL1, ZNF638, PAH, RPL7, POFUT1, ARHGEF16, C12orf71, C1orf52, BORCS5, TAFA3, CYP26A1, NMRAL1, SRP9, GALNS,
GGACT, NOL11, TEX261, LOC648987, PALM3, MIR548Q, COG1, SFN, SEPTIN4, PRSS56, TOLLIP, SLC30A1, AVPR1A, HINT2, USP2, CCL1, CEND1, SNAI1, CEP120, ORC6, RBIS, SAXO6, ATG2A, PSTK, MTCH2,
APBB2, ELOA2, NAPB, CIAO1, DDX47, PRIMA1, MGAT4B, HINT3, SCRIB, LOC100288748, EXD3, ADRA2A, SLC39A14, H1-2, LOC100132352, TRAM1, RGPD5, TCAP, SERHL2, ESRP2, CECR3, LINC00612, SNX7, ZFP62, C6orf89,
LZIC, CCT6A3P, ARID4B, ESCO1, UNC5CL, MT1IP, ASAP3, CILK1, ACTL10, HM13, PAFAH2, C14orf119, DNM2, SYT7, CCN3, RPP14, KCNA2, ADGRG6, SRC, LSS, FZD7, RAD51D, DICER1, CCDC40, SHB,
PJA2, BIRC7, GABBR2, FGFR4, POFUT3, CAPN7, WARS1, ZNRF3, ANTXR1, CLIC4, NEURL2, ZSCAN10, MTMR9LP, EIF2D, CLOCK, PRKCG, NR2F1, TIGD2, ZNF616, CUX1, WNT4, FJX1, TMEM64, ANKRD20A2P, PEX2,
PPM1J, NUP210P1, SLC2A3, SLC28A2, TLL2, BCL7C, MIR4483, KCNJ5-AS1, GAREM1, GSS, SLC36A4, TNNT2, RBM38, TIGD3, PCGF5, ZNF3, DUSP2, KCNJ18, NR2C2, RAP2C, G6PC3, RBBP8NL, DEFB123, ASIC1, AIF1L,
TBC1D9B, PAICS, RPL7A, SH2D6, FOXQ1, LOC440700, NCOR2, STUM, CCDC107, AJAP1, TMEM65, LIX1, FOXS1, BPIFA2, LLGL2, FLJ21408, RBM15B, FRG1, TM7SF3, LAMTOR1, NETO2, OTULIN, RASGRP1, PPP3R1, RAD52,
COPS7B, SLC38A10, DHRS13, NTMT1, NRTN, CTCFL, BLOC1S5, NADK, FBXO43, INPP4B, CCDC7, EOGT, PDE3B, NAA50, SNX22, ANKRD31, KCNQ3, MYBBP1A, NMUR1, SACK1D, M1AP, SEPTIN9, VPS26A, CAPN15, TPD52L1,
LOC154449, ATP6V0C, MIR4686, THBD, TNFSF12, DDAH1, IMP3, SPATA2, BEX5, HSBP1L1, INTS8, RXFP3, ESPN, FGFBP3, HROB, CDK5RAP3, MORN4, SNORD116-9, LOC344967, MIR3131, ANKRD36B, CYS1, MIR3940, DIPK2A, CABP1,
COX6C, IARS1, HES1, MIR1181, UBAC2, TEDDM1, MIR4697, MIR125B1, PDGFC, EPGN, SS18L1, PRSS22, RELT, PFKM, C1R, STRIP2, SCUBE2, CHPT1, PAGR1, CLDN6, SAMD4B, UBAC1, TRIP10, HYCC1, FLNA,
CEP43, PVRIG, SCN5A, PIGZ, ARVCF, DNAJB8-AS1, ROR1, SAMD10, TMEM161A, HAUS7, SH2D5, ASB8, ELFN1, VSIR, ZYX, HNRNPA1L2, PCDHA9, BCS1L, ATXN3, LSM11, KCNB1, RAPGEF6, TPTE2P1, ACBD4, PPDPF,
OR2L13, HOXA10, MPV17, ADAMTS7, EHD2, APOA1, CES4A, FAM156A, ATL2, ZFX, STXBP3, ITGA8, ESAM, LINC02908, LINC00518, SLC6A17, PEX10, H2AZ2, STEAP1B, SLC7A7, PSG3, INPP5K, NYAP1, CNOT4, LIMA1,
MIR449A, COL27A1, NIPBL, RPLP0, WDR88, ASB9P1, YME1L1, MIR4757, LOC100507373, AZGP1P1, MRPS12, FNDC5, CTRL, CASP10, WDR5, DNAI4, SNAI3, EHBP1L1, METTL2B, MIR4666A, MYO1H, KIAA0040, CAMLG, METTL25B, PSMD1,
EIF4EBP1, TBCB, LOC730102, MTF1, SNORA37, FTSJ1, E4F1, GATAD2B, C11orf86, RUVBL2, HADHA, PYGB, ACOT1, SLC20A1, NUP153, TAGLN, COL26A1, CFAP210, CAAP1, DAD1, SPTSSB, GNA14, CCDC90B, CDC42EP2, SACK1E,
STX3, MGC12916, RHOV, TEX264, COMMD2, TPI1, RHOC, ELMO3, PSMC4, GARIN1A, CNOT3, ANAPC2, MIR3960, ZNF266, USF2, DDX27, COQ2, EMP2, LETMD1, FLJ36777, IL6R, BRAP, CRY2, THRB, RPL23AP82,
SENP3-EIF4A1, PSMA1, SLC2A4RG, CRPPA, KCTD18, EID2, TTC22, SH3GLB1, RUFY4, CLDN23, RAB8A, ARV1, CEACAM6, INCENP, NME1-NME2, HTR7, ZNF703, ENOX1, MIR2861, GRIN3B, ZNHIT6, GNAT1, MARF1, YOD1, ARSB,
PIR, SNORD50B, MMP11, LOC284950, FLVCR2, ULK3, TMCC3, POU6F1, MIR762, GULP1, REPS1, OS9, SOX12, TTC31, CBY2, VPS8, RNLS, ECSIT, MSX1, MRPS28, MIR153-1, AHCYL1, UGT2B15, MB, ISY1,
TRIM14, EPC1, PEDS1-UBE2V1, ZFP64, ELAPOR2, FAM66D, HADHB, TMEM51-AS1, MARCHF5, LOC100507600, OAT, VAV2, MIR4784, NTRK1, RNF7, PXYLP1, FGFBP2, NT5C, MTMR10, TUBGCP6, CT45A1, EPOR, ACAA1, MGC72080, CEP162,
HILPDA, CD160, AP1G2, SAXO4, CITED4, HCG25, HIPK2, LHFPL6, ZDHHC8BP, HCRTR1, ANXA5, ZNF778, HSD17B11, DTX4, COL13A1, MESP1, CDKN2C, HOXA9, TRAK2, EPPIN-WFDC6, TBC1D10C, NRARP, PRSS8, LOC286190, EEF1D,
C18orf54, LYRM2, MIR29A, HELQ, API5, MIR1245B, SKIC3, PRAC2, KRTAP5-10, ASB6, BDH2, PITPNC1, TSSK6, PLCL2, MYL6B, LSG1, RSRP1, TMEM18, GK5, MTRES1, OR4S1, RPL11, ATP6V0A4, NAAA, ASB12,
L2HGDH, ZGRF1, LZTR1, SYCP2, SNAR-F, RWDD3, IREB2, DECR1, LOC285626, PACS1, ANXA4, STK39, EMID1, NCOA2, HTRA4, LYRM9, FRMD5, ABHD14A-ACY1, SHOC2, CDAN1, GBX1, ROR2, ING5, CFAP77, HEXD,
MIR3654, VPS13C, ZDHHC18, TMTC2, ZNF565, DNAAF3, ECI1, GGT7, SMIM5, NDUFB10, LRP10, EEF1A2, ADAM19, RSPH3, PIERCE1, FRAS1, CPS1-IT1, TIMM44, RP9P, SNORD126, DDX6, MYH7B, SEC61A2, IL20, SEC24B-AS1,
MARCHF9, PTGS2, CFAP73, PDCD4, CD22, EDEM2, ULBP3, KBTBD13, MIR3907, ITM2B, FNBP1L, VKORC1, ADRM1, IL19, CUTA, FBXL13, ZNF7, SUMO2, ISG20L2, RRP9, ARRB2, ZNF236, EHD3, BHMT, COL1A2,
SPDL1, UIMC1, DBP, VMO1, TBPL1, ZNF747, ZNF14, BZW1, DYSF, EXD1, GRIA4, FAR1, FXN, NSG1, VCF1, RBBP6, SNTA1, NOL7, BAMBI, RTN3, WDR62, LHFPL7, SLC25A5-AS1, DNAJC11, PSG6,
OXR1, DPAGT1, EGR1, LDHB, TFAP4, CBX6, NUDT22, RTKN, COG3, LINC00475, CDK14, MIR449C, CCT2, CIB1, C1orf56, RBM15, SLC2A4, MISO1, PPM1G, PTPRF, PCIF1, LOC642852, TIMCC, SLC4A1AP, XXYLT1,
SNORA84, HOXA10-HOXA9, UBAC2-AS1, YTHDC2, SLC60A2, COPS4, TMEM105, ARHGAP40, COQ10B, CCDC85B, DRD1, KATNB1, DTD1, NPTXR, PUM2, MYOCD, SLC23A3, INPP5E, FDXACB1, RNF214, COBLL1, SLC2A10, CEACAM8, CAMKK2, PSG4,
LRRC37A3, MRPL4, RHOT2, ALS2CL, P2RY13, MIR4695, PCDH1, CSPP1, PHOSPHO2-KLHL23, WFDC10A, SNAR-C4, NTRK3, MORN3, MTMR9, MAP2K1, CELF3, NPBWR1, CDK9, WDFY3, CATSPER4, MIR129-1, MAN2A2, NCBP3, CHRNE, RAB2B,
PLXDC1, MIR425, LIMD1, TRPC3, NHSL1-AS1, SLC25A42, FRS3, GPKOW, VSTM2B, ARPC1A, MCAM, CCNT1, NTS, IFI6, VTRNA1-1, CCN1, PTGDS, IFNG, MFN2, PTK2, PTGES, NFE2L2, REX1BD, KIF27, TP53,
TM4SF18, OSGIN1, MIR20A, ORAI1, AGBL1, IL6, SDR16C5, COL16A1, KMT2D, XTBD1, IMMP2L, MTUS1, FZD8, RSKR, TTLL11, MBNL1, MIR375, UCHL5, SRCIN1, ZNF772, STPG2, FZD5, TMEM61, SH2D4A, SLC30A4,
SORT1, MIR197, PLPP6, LIMK2, ABHD4, PDK2, NPHP3, ENKD1, DBNDD1, SLC35B4, NES, CLGN, EPDR1, TCAF1, MARVELD3, COXFA4L2, SNX10, TRIM41, SIK3, IFT38, MIR449B, CHCHD5, RAB11FIP2, FRG1BP, LRSAM1,
TTC5, RNF141, CCT3, HS3ST1, H2AX, OCRL, SLC11A2, STXBP4, TMEM121, SCAP, ABHD3, LYPD6, NBL1, NOL4L, MIR9-1, GATAD1, C2CD5, ACOX1, PPP1R37, ETFDH, HIVEP3, U2AF1L4, RNU4ATAC, GFI1, TIGD1,
CD276, DKK1, ADISSP, INO80D, DIO3, NUCKS1, FBXO34, FDPS, SNRK, GMPPA, SLC37A1, TRAM2, MYBL1, SORL1, MYL12A, RIGI, FAM194C, CTIF, RAB11A, KCNQ1DN, CDC42SE1, MIR126, CHST11, FST, HERC6,
GORASP2, ZNF468, MIR4488, RBCK1, GDE1, BRMS1, CXADR, DNLZ, RPL39L, ALDH16A1, METTL2A, WAPL, MARK1, TLX3, TIPARP, CT45A6, PLEKHA8P1, SGPP1, PACC1, MOB1A, ZEB1, ZC3H10, GRK2, ATP5MC2, KIF1B,
RAB27A, MIR3189, RPS19BP1, ANGPT1, ARAF, ADRA1D, PTRHD1, ARHGDIA, SAMD3, IDI1, PSCA, TBC1D2, SMIM29, PCTP, MIR615, EIF3F, NAA80, THOC5, NOL9, VPS37A, BEND6, OVCA2, SH2B3, RSAD1, BIN1

Gene list: CTCF_HCT116_hg19_4
